TNC (Homo sapiens): relations recorded in curated interaction databases

TNC interacts with ANXA2 (BioGRID) [PMID 7518469]; ATF2 (BIND) [PMID 15546613]; CLU (BioGRID) [PMID 21349332]; CNTN1 (HPRD) [PMID 10103110]; CUL3 (BioGRID) [PMID 35563538]; E2F1 (BIND) [PMID 11799067]; E2F4 (BIND) [PMID 11799067, 15525513, 15782160]; EGFR (BioGRID/HPRD) [PMID 11470832, 28065597]; FBXO6 (BioGRID) [PMID 32409323]; FN1 (BioGRID/HPRD) [PMID 7499434, 21349332]; ITGA5 (HPRD) [PMID 9314546, 11668187]; ITGA9 (HPRD) [PMID 9565552]; ITGB1 (HPRD) [PMID 9565552, 11668187]; ITGB6 (HPRD) [PMID 11668187]; JUN (BIND) [PMID 15546613]; LATS1 (BioGRID) [PMID 35941108]; MAPT (IntAct) [PMID 26402096]; MBD1 (IntAct/BioGRID) [PMID 21653829]; MECP2 (BIND) [PMID 14633992]; NCAN (BioGRID/HPRD) [PMID 9341124]; NCOR1 (BIND) [PMID 15729358]; NCOR2 (BIND) [PMID 15729358]; NID2 (BioGRID) [PMID 21349332]; NPM2 (HPRD) [PMID 11668187]; NR3C1 (BioGRID) [PMID 31182584].
TNC interacts with PGK1 (BioGRID) [PMID 21349332]; PIAS2 (BIND) [PMID 15580267]; POLR2A (BIND) [PMID 15899964]; PRNP (IntAct/BioGRID) [PMID 29791485]; PTPRB (HPRD) [PMID 11313993]; PXN (BIND) [PMID 15163412]; RBL2 (BIND) [PMID 15525513]; SMOC1 (BioGRID) [PMID 21349332]; SMOC2 (BioGRID) [PMID 21349332]; SPARC (BioGRID) [PMID 21349332]; SQSTM1 (BioGRID) [PMID 30581152]; TAF1 (BIND) [PMID 15899964]; TLR4 (IntAct) [PMID 29150600]; TRIM67 (BioGRID) [PMID 36215168]; VIRMA (BioGRID) [PMID 29507755].
TNC is in a complex with ITGA9 (CORUM) [PMID 9565552]; ITGB1 (CORUM) [PMID 9565552].